Gene list: Processing and activation of SUMO
Species: Homo sapiens
Database: Harmonizome dataset Reactome Pathways 2024
Link: https://reactome.org/PathwayBrowser/#/R-HSA-3215018
Set type: pathway
Association: protein-pathway associations from curated pathways
Measurement: association by literature curation

Genes (10):
- SENP1 (SUMO specific peptidase 1)
- SENP2 (SUMO specific peptidase 2)
- SUMO1 (small ubiquitin like modifier 1)
- SUMO2 (small ubiquitin like modifier 2)
- UBE2I (ubiquitin conjugating enzyme E2 I)
- RWDD3 (RWD domain containing 3)
- SUMO3 (small ubiquitin like modifier 3)
- UBA2 (ubiquitin like modifier activating enzyme 2)
- SENP5 (SUMO specific peptidase 5)
- SAE1 (SUMO1 activating enzyme subunit 1)
